pteridine-containing compound metabolic process
Candida dubliniensis CD36, Gene Ontology annotations

The chemical reactions and pathways involving any compound containing pteridine (pyrazino(2,3-dipyrimidine)), e.g. pteroic acid, xanthopterin and folic acid.

Identifier: GO:0042558
Synonyms: pteridine and derivative metabolic process; pteridine and derivative metabolism; pteridine-containing compound metabolism
Parent terms: is a metabolic process
Child terms with annotated genes: folic acid-containing compound metabolic process (6); pteridine-containing compound biosynthetic process (7); tetrahydrobiopterin metabolic process (1)
Aspect: biological process
Evidence codes: IEA electronic annotation

Genes annotated directly (1):
- FOL1 (trifunctional dihydropteroate synthetase/dihydrohydroxymethylpterin pyrophosphokinase/dihydroneopterin aldolase): acts upstream of or within, IEA

Further genes annotated to more specific terms (6):
CD36_54340, SHM2, PHHB, MIS11, CD36_19030, SHM1
